# developmental and epileptic encephalopathy 57

Organism: Caenorhabditis elegans
Source: Alliance of Genome Resources disease annotations
Evidence codes: IEA electronic annotation

A developmental and epileptic encephalopathy characterized by onset in the first days or months of life of refractory multifocal seizures, global developmental delay with hypotonia, variably impaired intellectual development, and poor or absent language that has material basis in heterozygous mutation in the KCNT2 gene on chromosome 1q31.

Associated genes (1):
- slo-2 (RCK N-terminal domain-containing protein): implicated via orthology, IEA based on KCNT2 (Hsa)

Identifier: DOID:0080284
Synonyms: DEE57; early infantile epileptic encephalopathy 57; EIEE57; KCNT2-RELATED DISORDER
Parent terms: is a early infantile epileptic encephalopathy; is a autosomal dominant disease; is a developmental and epileptic encephalopathy
